Organism: Mus musculus
Source: miEAA, GO Annotations indirect mature

microRNAs (7):
mmu-miR-143-3p, mmu-miR-145a-5p, mmu-miR-1904, mmu-miR-3098-3p, mmu-miR-544-3p, mmu-miR-712-5p, mmu-miR-741-3p

microRNA set: ethanol binding (GO:0035276)
